amyotrophic lateral sclerosis
Homo sapiens, Harmonizome dataset DISEASES Text-mining Gene-Disease Association Evidence Scores

A motor neuron disease that is characterized by muscle spasticity, rapidly progressive weakness due to muscle atrophy, difficulty in speaking, swallowing, and breathing. (Human Disease Ontology, DOID_332)

Set type: disease
Association: gene-disease associations from automated text-mining of biomedical literature
Measurement: association by text-mining

Genes (565):
SOD2, TARDBP, C9orf72, FUS, SOD1, ALS2, SLC1A2, UBQLN2, OPTN, VCP, ATXN2, CNTF, DCTN1, GDNF, ANG, GRN, TAF15, NEFH, BDNF, CHAT, SETX, KIFAP3, RNF19A, DPP6, SQSTM1,
CDK5, CHMP2B, GPR162, UNC13A, FIG4, SLC1A3, RTN4, MAPT, ZNF512B, HNRNPA1, NGF, NEFM, GRIA2, GFAP, VPS54, IGF1, SMN2, TRH, CASP3, DYNC1H1, AIF1, CST7, TMEM106B, HSPA4, PVALB,
GLG1, CALB1, SIGMAR1, HTT, CCS, SMN1, BTBD10, LMNB1, DNAH12, DNAH14, ARHGEF28, HSF1, GRM5, ELP3, HNRNPDL, SLC1A6, GRIA1, HNRNPC, DAO, VAPB, NFE2L2, HNRNPA2B1, GRIA4, NOP56, COL19A1,
CST3, GRM1, AR, NTF4, NTF3, FGGY, MNX1, VAC14, DNAH9, TNPO1, PFN1, RRM2, NGFR, ITPR2, IFT74, ATF3, MGAM, TAP1, ALS2CL, SRR, HMOX1, ZNF699, CNTFR, DNAH5, CHCHD4,
UBQLN1, PABPC1, HDAC6, P2RX7, UBN1, PIKFYVE, C7orf57, MTREX, DES, NAIP, DNAAF9, SS18L1, DNAJB1, PRR32, VEGFA, EWSR1, P4HB, MAOB, SIRT1, HSPB8, AKT1, DCTN2, CRYAB, CYFIP2, GPX4,
CHODL, CA13, INA, IDI2, PON1, SLC1A1, CARD17P, TMOD2, ANKRD1, MOB3B, NES, GPX5, GPX1, RMDN3, DERL1, KEAP1, SMCR8, SLC18A3, HSPA8, CAMK1G, SPG11, BBS2, SYP, MCHR1, ZNF704,
KCNN3, ADARB2, TNF, PTGS2, CAT, NRAP, RBM45, GLUL, MFN1, ELANE, STRADB, ACHE, P2RX4, SIRT2, RRAD, YIF1A, MT3, TPPP3, PPIF, APOE, CHGB, CAMP, TPRKB, DCP1B, CS,
KIF5B, TXN, BICD2, SLC1A4, CTRL, TIAL1, FCER1A, VGF, RESF1, FGF1, MAP2, CCL2, ISL1, PON2, CHCHD10, GRIA3, HFE, KLHDC10, NUP50P1, NUP50, PPARG, BAX, PAIP1, RRM1, RAC3,
CSNK1D, GRM2, HSPB1, MAPK14, PSMC1, RAC1, DECR1, NPS, IFNK, PICK1, LINC02914, KCNIP1, FOLH1, LRRK2, CD68, TH, SLC1A7, CALB2, CALM3, CALM2, BLCAP, UBL5, DROSHA, SEMA3A, CALM1,
GRM4, TREM2, TECPR2, UBXN6, RBFOX3, ADA, TBC1D1, YWHAQ, ALG10, ADCYAP1, SUN3, NR1H2, XBP1, EPHB3, SNRPB2, TMOD4, MAG, ELAVL1, PRKN, ADAR, MMP9, HNRNPA3, HDAC9, MSTN, ATXN3,
GNPNAT1, TNPO2, NIPA1, DBR1, C1QB, PGM3, HSPA12A, OTUB2, CREBBP, LANCL1, ST13, GAN, GRIN2A, GRIK1, CRYM, SIRT5, FXN, MDH1, SLC52A3, MATR3, SIRT3, TRAK2, CA3, TSSK6, BSCL2,
DNER, DNAH8, TRPM7, EIF2AK3, NGRN, FGF2, OLIG2, MARCHF5, WDFY1, SPAG8, GAPDH, CYC1, NEUROG2, TMBIM4, UPF1, VPS72, KIF5A, NBEAL1, ILKAP, UBE2I, CREB1, CHRNB4, PKN3, MYLK2, TUBA4A,
MYOD1, SCN7A, NOTUM, MBP, SLC32A1, AOX1, MUSK, FBP2, BECN1, TBL1X, MARCHF7, CHMP3, MAP4, PPIA, FBXO32, MYOG, AIFM1, RNASE1, VDAC1, CTSC, GAP43, GNG12, EGR3, ALAD, MFN2,
SCN8A, SLC2A11, MYBPH, TUBA1A, ABLIM1, FKBP1A, DNAJB2, APP, S100A6, RBBP9, DAXX, TAC1, PRMT8, INHBE, HDAC4, XIAP, KIF20B, CAST, LIX1, INS, FAF2, MAP6, PRMT1, JUN, CD4,
TBL1Y, TIA1, PKN1, BCL2L11, CBS, XRN1, CHRNA4, SUSD2, MAP3K5, GSR, BCL2L1, UCP3, EEA1, GSS, SHH, CNTN4, CDH22, TF, IGFALS, SLC33A1, CCR2, DNM2, ESRRB, GLS, PTBP3,
GNE, CTSH, KIF17, PMP22, IL6, GRIN1, HCCS, RAB29, BAG3, ATN1, CTSB, RNASEH2A, GCLC, CP, PSMD4, CAPN15, PRNP, FZD1, GPR50, CCNC, FZD2, FTH1, ALB, BANF2, NDUFB11,
SESN3, LGALS1, TP53, ATG14, HSBP1, SIRT4, HERC3, SORT1, NRTN, GET3, CASP8, SIRT7, PKN2, SH2B3, G3BP1, RGS18, PACSIN1, CA4, SERPINA3, PRND, CNR1, FNIP2, MYF5, INCA1, FOLH1B,
ITPR1, AQP4, SPART, RFK, SLC17A7, PITPNM1, VIP, HEXA, GAD2, FTL, CHRNA3, HOXC10, CAMK2N2, FNIP1, PNPLA6, KARS1, SPAST, SRSF2, ATF6, UBR2, RHOT1, KCNJ10, PINK1, KIF1B, UXT,
AKT3, ACO2, LHX3, REG3G, MT1B, MYO9A, MAP4K3, SNORA29, ESYT1, SDF4, TFRC, EDAR, TWNK, PLEK, MMP2, PON3, SNCG, SIRT6, MTOR, FGD1, RGPD1, SERPINE2, PLIN4, PFKFB1, JAG2,
MGLL, MYO6, TXNL1, CHD6, TMOD3, NALF2, SUMO3, APEX1, MSTO1, CSN1S1, IGFBP4, RAB12, KIFC3, BCL2A1, OXR1, SNX10, PLA2G4A, ACTB, AMPH, MYL3, GLRX, LGALS4, PRKX, GPHN, SUMO2,
BCHE, SYPL1, CTSS, RTN4R, COX4I1, CYP2D7, BCAT2, POLDIP3, TTBK1, ETF1, CASP6, CDK2, RIPK1, FOXO3, PVR, GSTO1, PSMC4, UBE2E3, SYT1, CYP2D6, ACTG1, KPNB1, KCNK4, NPLOC4, SLC11A2,
IL1B, DDIT3, HTRA2, PTPA, IDI1, MAP1LC3B, GLS2, ATG12, DNTT, CGB7, ERLIN2, GRIN3B, DMD, CGB5, BAG1, ITGAM, TTR, SERPINI1, TLR2, NFIL3, DICER1, GHRH, OPA1, IGHMBP2, NTNG1,
VAPA, CD79A, TBC1D24, MT4, AP1M2, S100B, NONO, SCN3B, ATE1, CHRNA2, NR0B1, ENO1, RSPO2, HSP90AA1, HACE1
